microRNA set: atrial cardiac muscle tissue development (GO:0003228)
Species: Mus musculus
Database: miEAA, GO Annotations indirect mature

microRNAs (9):
mmu-miR-125b-1-3p, mmu-miR-1933-3p, mmu-miR-3074-2-3p, mmu-miR-324-3p, mmu-miR-431-5p, mmu-miR-669e-5p, mmu-miR-677-5p, mmu-miR-706, mmu-miR-9-5p
